# larval serotonergic SE2 neuron

Organism: Drosophila melanogaster
Source: Alliance of Genome Resources curated wild-type expression

Larval serotonergic SE neuron whose cell body is located in the maxillary segment. Approximately three of these, identified by Valles and White, 1988, have cell bodies in an anterior ventromedial position. An additional two, identified by Huser et al., 2012, have smaller cell bodies and are in a more posterolateral position.

Genes expressed here (1):
- SerT (Serotonin transporter): (third instar larval stage, RNA in situ) PMID:21314480; (third instar larval stage, immunohistochemistry) PMID:21314480

Identifier: FBbt:00110950
Parent terms: is a larval serotonergic SE neuron; is a serotonergic SE2 neuron
